mitochondrial cloud
Homo sapiens, Harmonizome dataset COMPARTMENTS Text-mining Protein Localization Evidence Scores

A prominent mass in the cytoplasm of previtellogenic oocytes. The cloud contains both mitochondria and electron-dense granulofibrillar material (GFM) and is the source of germinal granule material. (Gene Ontology, GO_0032019)

Set type: cellular component
Association: protein-cellular component associations from automated text-mining of biomedical literature
Measurement: association by text-mining

Genes (36):
DAZL, GRIP2, DDX4, DAZ2, DAZ1, BBS2, POC1A, NANOS1, SYBU, FSHB, FOXH1, GDAP1, CS, PRLH, COQ9, GTF3A, LHB, EEF1A1, MACF1, WNT11, KRT15, GDF9, SYNM, ACO1, EEF1A1P6,
MUSK, HSPD1, MITF, PTBP1, TARDBP, FXN, TUBA1A, HDAC6, MNX1, KRT5, KRT14
